Kinase: LTK (leukocyte receptor tyrosine kinase)
Species: Homo sapiens
Database: KEA3, The Kinase Library library
Content: substrates predicted from peptide-array kinase motifs

Predicted substrates (67):
ABL1, ABLIM1, AGO2, ANXA2, ANXA4, ANXA6, AP2B1, ARHGAP30, ARRDC3, AXL, CAT, CD244, CD300A, CDCP1, CDH5, CHERP, CNOT9, DAB1, DLG3, DOK3, DYRK1A, DYRK1B, FKBP4, FRS2, GTF2E1,
INPPL1, ITSN2, KCNN1, KMT5A, LANCL1, LCK, LILRB1, LILRB2, LILRB3, LPP, LSM14B, MEGF10, MKI67, MPIG6B, MPZL1, NAV1, NTRK1, PADI2, PALMD, PARD3, PARD3B, PI4KA, PIEZO1, PKP4, PLXNB1,
PSMB4, PTK2B, PTPRA, PTPRB, PTPRF, PTTG1IP, RABGAP1L, RBM14, SIRT1, SLAMF1, SRCIN1, SYNCRIP, TNFRSF1A, UBASH3B, UNG, WWP2, ZCCHC3
